Transcription factor: SKOR2 (SKI family transcriptional corepressor 2)
Species: Homo sapiens
Database: ChEA3 tissue library, hematopoietic
Content: genes co-expressed with the factor in samples of this tissue

Co-expressed genes (300):
BP-2168N6.1, F10, PRYP4, RP11-735A19.3, OR7D1P, TPM3P3, RP11-162O12.1, TPD52L3, HELT, RP11-570J4.2, OR11G1P, RP11-480G7.3, RP3-425C14.7, OR5W1P, DCLK1, RP3-358H7.1, CTC-461H2.2, MAGEA11, VN1R7P, CHCHD2P7, OR4A42P, RP11-626I20.2, LONRF2P1, TOMM22P4, RP11-290L1.7,
OR5D17P, RP11-29O6.2, OR4A5, RP11-131J4.12, RP11-77K12.7, RP11-322D14.1, CICP20, OR4A10P, SSX9P, PRYP3, SSX2, RPSAP50, RP11-359I18.1, SSX6P, RP11-709P2.1, OR4A41P, UBTFL1, EPS15P1, CICP27, CDK5RAP3, CBX1P5, RP11-380D15.2, OFD1P11Y, HTR3D, ENPP7P12,
OR4A1P, CTB-78O21.1, CTD-2014B16.1, SMLR1, BBOX1, GPAT3, KLHL40, OR8K5, RP11-343B22.2, RP11-414H17.2, RP11-144G6.13, RP11-548K12.12, APOOP2, TOPAZ1, TENT4A, RP5-854E16.2, RPSAP7, ERHP2, CYP51A1P1, FAT1P1, CTD-2033D24.2, ZNF692, AGGF1P4, CTDSP1, COX5AP2,
OR4A40P, SLC30A3, FAM20A, AL031601.5, RP11-312A15.3, KCNB2, POLD4, SEPTIN10P1, SSX2B, OR4A45P, RP11-1319K7.1, RP11-195E2.2, RP11-646I19.1, SPINK9, PIGFP1, ZNF736P2Y, AC015922.5, UBR1, KRT18P66, FBXW7, BTBD10P1, RP11-566K19.12, PDCD5P2, AIMP1P1, CRIPTOP6,
SHBG, TUBAP1, AC007559.1, RP4-809F18.1, ABHD12B, FBLN5, RP11-531F16.3, CCL26, AC108925.1, LHCGR, RP11-114G11.3, RP11-700P18.1, GS1-44D20.1, NRG4, PRELID1P4, ISLR2, TNIP3, LBX2, ISM2, HAPLN2, SLC28A1, MLX, GFRA3, PAH, RP11-409K15.1,
KDM4A, NPTX1, UBBP5, PSG3, RP11-160N1.11, IL1B, PFKFB3, RP11-529F4.1, ATP8B3, RNF187, CALCR, NOS2P3, DNAJA1P4, GALNT2, RP11-241F15.9, MTND2P9, TRIM16, SEPTIN14P19, LRRC37A4P, RASEF, IFFO1, RP11-216M21.4, GGT5, SEMA3E, C20orf204,
HNRNPA1P32, ACTL6B, CEP192, MTA3, ERBB3, C4BPB, AGR3, DMAC2, GAPDHP51, RP11-927P21.5, SPA17, NPTN, B3GALNT2, RP11-157L10.1, PMS1, HSD17B1, AC006026.1, AP2A1, ARL6IP1P1, KCNK2, ATP8A2P1, PABPC1L2B, RP11-506B6.7, OR7D4, RPL23AP10,
RP11-753E22.3, LHX2, HERC1, RPS4XP1, C2orf69P4, DYNLT2, RELB, WFDC9, PDE6C, NELL1, KRT36, AC017079.3, RP4-576H24.2, RP11-676F20.2, ACTR6P1, CPLANE2, TBC1D2, JCHAINP1, RPL31P63, ABCB11, RP11-115A15.2, RP11-177B4.1, C1orf87, ME2P1, RPL21P23,
RPL19P11, CASP14, SUCLG2P4, RP11-1275J23.3, ALG3P1, SLC26A11, MTND1P20, RPL23AP41, PSG4, PLCB2, RP11-438L7.3, RAB36, TBCAP2, NEK5, GRM5, CASP10, TXNDC12, RP5-1121H13.1, DDX46, ATP9B, USP9YP30, RP11-28O3.1, RP3-437C15.2, RP11-536C10.2, FTHL18P,
OR10G2, RP11-498E11.2, COX6CP5, MTND4P11, APOL5, TRBV21OR9-2, CHCHD2P5, RP11-386G11.11, RP11-336A10.7, RGPD3, CTB-186H2.2, RPL23AP40, OR6C70, UGT1A5, SLC6A13, FTH1P27, AC010731.4, CRYGA, CTC-457E21.10, TMEM97P1, CTC-436P18.5, TASOR2, RP11-359H3.4, ELAPOR1, FAM9A,
TVP23A, SCLT1, GFRA4, TOMM22P1, CTD-2535P7.1, MTCO2P25, RP11-481N16.1, VMAC, RPA2P3, OR4C1P, PUM1, CTD-2266L18.1, OR56B3P, CAPN5, ABCG8, CNTN2, PGM5P2, PPP1R36, C2orf81, RP11-368J21.3, RP1-66C13.4, KRT8P38, SIGLEC18P, KDELR1, ARHGAP36,
BRD7P6, LL22NC03-102D1.16, RANP2, OTOA, FPR1, RP11-328J14.2, FXNP2, SETD3, GNG7, RP3-419C19.2, LALBA, TOB2, KAAG1, ASRGL1, C9orf57, ADGRE5, ZNF37BP, TCP11X1, IGHVII-43-1D, LGALS13, HSPD1P3, RP11-731C17.1, ITIH2, ZFHX3, AP000343.1
